Organism: Homo sapiens
Source: Harmonizome dataset TISSUES Text-mining Tissue Protein Expression Evidence Scores
Set type: tissue
Association: protein-tissue associations from automated text-mining of biomedical literature
Measurement: association by text-mining

Genes (1647):
KLK3, AR, GNRH1, ACR, ACP3, SRY, SHBG, HSD3B1, ZP3, FOLH1, MSH6, TMPRSS2, TP53, INS, PRM1, PTEN, AMH, FSHR, ESR1, INSL3, AKT1, DMRT1, STAR, KLK2, IGF1,
SOX9, PRM2, ADAM2, CASP3, ESR2, WFDC2, AMACR, NR5A1, LDHC, INHA, ALB, SRD5A2, MSMB, SOD2, GAST, PRL, SPAM1, CATSPER1, GPX4, GPX1, BAX, VCL, TPM3, LEP, NR0B1,
PIWIL1, GPX5, ALPG, ZNF135, ALPP, CAT, TGFB1, ZP2, CSN1S1, PLCZ1, ALPL, STRA8, DAZL, SPAG9, LHCGR, DAZ2, GRP, CDH1, CCND1, CYP17A1, FOXL2, DAZ1, ZP4, CFTR, MAGEA3,
GSTA1, PDE5A, AFP, GSTA2, GSTA4, GSTA3, PSCA, DNTT, TF, HSD17B6, TAS1R3, HSD17B1P1, POMC, EGFR, ANXA5, PCNA, GSTP1, MAGEA4, SEMG1, CLU, IGFBP3, TNP2, CHGA, H3-3B, H3-3A,
CDKN1A, MAGEA1, TSPY1, H1-6, MAGEC1, H3-7, HSD17B3, ADRA1A, ERBB2, SYCP3, WT1, ZBTB16, DNAH8, ZP1, SRC, CD79A, CALM2, CALM3, CALM1, FN1, BIRC5, TNFSF10, PARP1, JUN, ZFY,
DECR1, GRPR, CREM, ETV1, TES, HSPA2, TSPY3, TSPY10, AKAP4, TNP1, AKAP3, IZUMO1, PEBP1, PTGS2, FASN, PLAU, BCL2L1, CYP19A1, SST, MMP9, CDK2, DDX4, CTAG2, CASP8, PGR,
FST, CTCFL, CASP9, GLB1, SYCP1, STAT3, TSPO, H2AC18, H2AC19, MMP2, ADCY2, H2AC20, MTOR, PPARG, GATA4, HSPA4, FGF2, CATSPER2, TNF, VDR, EPPIN, SSX1, ODF1, SHC4, ACE,
LPL, CD44, RNASEH2A, FASLG, CCNB1, IL6, HOXB13, GDNF, HIF1A, ACTG1, CDH2, ZPBP, CDK4, NANOG, H2AX, CD9, NANOS2, EZH2, SEMG2, ENO2, CDKN1B, DNMT3B, PLG, SPO11, NPY,
AKR1C3, ACTB, BTG2, ODC1, SPA17, CALCA, CLGN, CLDN11, ACRV1, GAPDH, USP9Y, TXNL4B, VEGFA, BAGE2, ADCY10, SSX4, SSX4B, CRISP1, FGF1, GSR, PGK2, GJA1, MGAM, HDAC9, FRY,
CDKN2A, DCAF6, G6PD, IGF2, DHH, HRAS, AMHR2, PDPN, NPS, RAD51, CD4, LIPE, SORD, BRCA1, TUBA1A, XAGE1B, GFRA1, CTRL, NR6A1, LDHA, GNRHR, CD46, CCNA1, FGF7, FGF9,
TEX101, MNX1, KNG1, RXFP2, NKX3-1, CDK1, CORIN, PIWIL2, IGF1R, HSPA9, POU5F1, DNAH9, BRCA2, BCR, ETV5, RSPO1, ADRA1D, DNMT1, DNMT3L, FGFR2, NOS3, CDY1B, DEFB126, HPN, TERT,
HSP90AA1, FOS, ADRA1B, DNMT3A, SPDEF, H4C3, H4C2, H4C1, H4C6, H4C5, H4C4, H4C12, H4C11, H4C9, H4C8, H4C15, H4C14, MDM2, H4C13, H4C16, GAPDHS, DPY19L2, ATM, POU5F1B, GUSB,
MLH1, NGF, CRISP2, RNASEL, SERPINA5, PRAME, KLK1, FOXA1, KLK11, BCL2, IL1A, KRT8, KRT18, CTCF, OCLN, HPGDS, ETV4, STEAP1, CYP11A1, PTHLH, TIPARP, PLA2G1B, PRLR, SRD5A1, CREB1,
MAGEA10, VIP, RBMY1A1, FSHB, ZAN, H2BC1, LIF, PDHA2, DHRS9, SLC45A3, AZGP1, UGT2B15, KRT5, XIAP, CYP2B6, SPAG4, RB1, GOT2, PAEP, TAC1, GGN, NT5E, HLA-A, LAP3, USP26,
GAGE12I, IL1B, PSAT1, UGT2B17, FURIN, MAP9, KITLG, HSD3B2, GHRL, PTGDS, TSSK2, SPAG11B, TCP11, TXN, TSPAN16, PIP, NR3C1, AHR, INSR, NANOS3, PGF, ZFPM2, GHRH, TRPC6, HSFY1,
HSFY2, SELENOS, GAGE1, CD82, BRDT, UCP1, H2BC26, KLK4, H2BC18, H2BC9, H2BC5, DDX25, CRISP3, ID1, TGFB3, NPR1, RBP1, SHH, WDR20, IFT122, NXF2B, NXF2, IGFBP2, AKR1C2, GUCY2C,
CYP1B1, CCIN, CDC25C, MET, LTF, SERPINB6, PROM1, H2BC7, H2BC4, PPARA, TRPM8, TNS1, KRT7, NCOA2, CYP1A1, RASSF1, CDY1, CABYR, OVGP1, SOX2, SALL4, CD52, CD6, UGT2B10, TGFBR2,
AKR1B1, TRH, UGT2B11, CST4, CTSD, NASP, TDRD1, NDRG1, MAMLD1, NOTCH1, ADGRA3, TGM4, GLI1, ITGA6, HDAC1, GDF15, SKP2, PRND, TJP1, SPINK2, SOX3, GPX3, SERPINB1, CYP26B1, SOX8,
DNAH5, PLK1, ITGA2, TSGA10, TAF7L, MMP7, KCNU1, LOX, SULT2A1, RARS1, MAPK8, SOHLH1, SMCP, PPIG, UBE2H, TSKS, SPATA16, HK1, CTSL, KRT20, TOP1, NPC2, AKR1C4, DHRS2, MCM8,
MSH4, MIF4GD, SPAG6, STS, ALOX15B, CT45A1, IFI30, FTL, TESK1, PDYN, GOT1, TIMP2, SLC35A2, MYC, OR51E2, BMP4, ST14, EGR1, DSPP, DDX3Y, SMUG1, FIGLA, HBA2, FTH1, PGK1,
SYP, ZHX2, GPER1, CD34, CYP27B1, HSD11B2, DNAJB6, SOHLH2, MME, ADGRG2, CIMAP1A, ACRBP, TPM1, CAV1, TH, TXNDC2, CNR1, ODF2, CXCL12, ADCYAP1, GCG, SMC1B, AURKB, AQP7, CYP11B1,
PMEPA1, CCND2, MAPK3, LDHB, ZFX, GSTM1, CTNNB1, KRAS, FGFR1, PSENEN, DICER1, NFKBIA, CENPV, TGFB2, EDN1, MIXL1, PPP1CC, PFN3, HBA1, ACO2, AKR1C1, SNRPN, CYP11B2, RETN, F8,
MUC1, PRSS8, OAZ3, GLIPR1, RARB, CDC42, FLT1, LEPR, DNAH14, DNAH12, SPEF2, KLF6, RHO, PSAP, PRKAR2B, CDIPT, BIRC2, CXCL8, WDR77, TSSK6, HNF4A, CCL2, PDZD2, SLC10A1, SPACA1,
TEKT2, SMAD4, AQP9, CDK6, ACHE, FUT4, FABP9, ACLY, DYNC1H1, ERBB3, PRKN, SEM1, SMAD2, LHB, FGFR3, UBB, TXNDC8, PKDREJ, ABCG2, FGF8, RXFP1, HEXD, PRDM9, SPP1, TSN,
KHDRBS1, TRPV6, SPOP, WWOX, PIWIL4, GSTM2, CDY2A, ANK1, SSX5, AMD1, P2RX1, CTAGE1, TMEFF2, TEKT4, ISYNA1, SP1, DDX47, PAWR, F2, SREBF1, MACROH2A1, LUZP4, PTH, FADD, CYP24A1,
THOP1, UBC, NR4A1, MAEA, TRPC3, CYP4F8, PIAS2, HLA-B, ADAM7, ID4, DIABLO, KLKB1, SPATA4, KLF10, DAB2IP, JAK2, RPS27A, BSPH1, FGF10, PAK6, RPS6KB1, DCXR, GNRH2, SAGE1, ALOX12,
B4GALT5, UBE2B, RAC1, ATRX, RARA, PTPN11, INSL6, MAGEC2, MLANA, DNAJB13, PXN, SLC26A8, TIMP1, PPP1R7, MSH2, CSNK2B, EDNRA, PTGS1, PENK, KLK6, CYP3A43, SYT6, RET, H1-9P, CTSB,
EPCAM, KLK14, GOPC, NCOA4, DNM2, CATSPER4, CATSPER3, TTR, SERPINA4, PASD1, NME2, HSD11B1, STAG3, HMGN2P46, SPAG8, ELAC2, GADD45A, ADRB2, HSPD1, MECOM, DDIT3, GSTT4, ABCB1, OR10A4, CST8,
SCARB1, CREB3L4, GSTT1, AURKC, RAC3, LYZ, SEPTIN12, NR5A2, TBP, PFKM, TEX14, DDX19B, LGALS3, FOXP2, CYTL1, PLAT, MCM7, PNMA2, PKM, CTAG1B, SLC9C1, TPD52, CDC6, PFKFB3, ESPN,
PDZD4, VDAC2, ADA, PTPN12, GHSR, GPRC6A, DAXX, IGF2R, SPAG5, IRS1, SNORA29, UGT1A3, CHEK1, PCSK4, ERG, KLF4, UGT1A1, DLD, UGT1A10, EZR, GH1, HSF2, DYRK1A, UTY, MXI1,
SPAG11A, LHX9, TEX11, GHR, CSF2, FMR1, MSH5, IGFBP1, HLA-C, IGFBP5, MMP1, H2AB1, CD55, AGR2, UGT1A7, CYB5A, CLDN3, GDF9, CYP21A2, H1-1, RBMXL2, SLC2A1, MAGEB2, TGM1, UGT1A5,
SIRT1, CD68, PTPRD, OPRM1, TOB1, MOV10L1, YBX1, CSTF2T, SMAD3, MIR145, MAGEA12, SPAG16, DBI, INHBB, HMGB2, TNK2, DBT, SPINK1, BMI1, MGAT5, UGT1A8, AMFR, B2M, UCP2, TSSK4,
KLK5, UGT1A4, CA2, FKBP4, BMP7, HSPA8, GSTM5, PKD1, PRDX6, KLHL2, MKI67, BIRC3, UTF1, DKK3, H2AB2, SLPI, HSD17B4, PTGES, SLC25A31, PLK4, EAF2, CMTM2, SSX3, MEIG1, UGT1A9,
CDC25A, PLIN1, LGALS7, CRP, PTER, CTAG1A, LGALS4, GLI2, CALR, KRT14, NGFR, ADM, DMC1, GNA11, DMRT2, PTPA, MIF, CSAG3, CSAG2, CYP51A1, TSNAX, CCNB3, NID1, GNA15, CNTLN,
MDH2, SMC3, CWC15, PTCH1, BCL6B, IDH2, MAEL, SP3, GGT1, AKR1B10, SPEM1, TEKT1, ANXA2, CPE, NR2C2, DBH, EEF1A1, AURKA, CRAT, GGNBP1, MC4R, H2AZ2, PABPC1, SULT1E1, NUMBL,
FGF4, MTA1, GTF2A1L, CREBBP, KLK13, SOX17, GP2, ACTL7A, SEBOX, REN, NDUFAB1, BNC1, NTS, KISS1R, LY6K, FOXO1, INHBA, RNASE1, NRAS, BIRC8, F3, MGAT4C, BTG4, PTPN3, CALB2,
IVL, MDH1, POLK, TBX1, ACSBG1, SLC5A5, HMOX1, GSN, RSPH4A, SYPL1, SLC2A8, YBX2, STK11, PPP1CA, PDGFB, LATS1, PKLR, TICAM2, DDX53, POR, NME1-NME2, HGF, MAGEA9B, MAGEA9, APAF1,
SLBP, KDR, CHEK2, DKKL1, SPARC, ALG11, TNFRSF10B, AFDN, CCDC39, NECTIN2, H2AC8, H2AC4, ZEB1, LCN12, HORMAD2, AGO2, MLH3, CD59, PRSS21, BCL2L11, TARP, GPI, STK4, ADAM18, ROS1,
SPANXA1, SPANXA2, AVP, ALKBH3, LDLR, STAT1, YY1, SPESP1, ILK, FAAH, CASP7, H2AC14, H2AC7, PDILT, GNRHR2, H1-7, H2AC12, KISS1, TYRO3, SERPINE1, H2AJ, HMOX2, TYR, MACROH2A2, HSF1,
WBP2NL, MMP14, ANPEP, NR2C1, H2AC17, FOXM1, ACVR2A, ELANE, BECN1, H2AC11, DMRT3, SPACA3, MAGEA6, CYLC2, SYCP2, SPATA1, ZFYVE9, PRKD3, ALOX5, CEACAM1, ASXL1, CXCL1, TGIF2LX, PNOC, ANKRD11,
PDGFRB, PTTG1, SCD, NANOS1, CES5A, SERPINE2, HEXA, BANF2, SUMO2, S100P, PCSK6, GNPDA1, CCNA2, ANOS1, MAK, MPIG6B, CHKA, PIDD1, PEG3, CDK16, IL2, CALR3, NUTM1, WNT3A, PCSK7,
SPATA19, MC2R, GPAT2, CRH, PDE4A, GP5, MEI1, STEAP2, SFN, LPO, PHB1, NCOA1, GPX2, LALBA, ATP11A, BICD1, PAQR7, PHF7, JPT1, ANXA1, CMTM1, MAGEB1, ZFP42, CAST, ICAM1,
NMU, MTHFR, MYBL1, IGHV3-30, NEK2, GNAS, PLEK, WFDC1, RNF4, UBE2D2, AIFM1, WNT5A, EIF2AK3, SPATA7, TOB2, STEAP3, PDS5B, SPATC1, OR1J2, CARD17P, APOE, EIF4EBP1, CDX2, CCR5, ANLN,
RAB3A, RPL39L, SPINT1, SMARCA4, PTOV1, GAGE12G, HSD17B2, BSG, EDNRB, PNPLA2, ERCC4, CTSS, BGLAP, SEPTIN5, CYP3A4, AQP8, GLIPR1L1, DNASE1, HSPA5, RELA, OSCP1, LYVE1, NCAM1, ID2, NPPA,
CSNK2A2, PYY, HORMAD1, RSPH1, THY1, ASTL, SPATA22, TPI1, PFN1, CADM1, GSTM3, CD81, UPK3A, EPHA2, ITGB1, TPTE, CFLAR, TESMIN, RAD21, ID3, TLK1, CLDN7, ATAD2, APOD, TGFBR1,
ZPBP2, KLK15, PDE11A, ARSA, SELENBP1, SUZ12, INCENP, LYZL4, PFN2, SCGB1A1, RECK, SLC25A18, COX7A2, TRIM27, MAP4, OR51E1, RHCG, DAPK3, POLL, AGT, STARD6, RALA, PFN4, GAS6, KLK10,
HTN3, RPS4Y1, HBEGF, STMN1, PRKDC, BMP6, XRCC1, ODF4, GSK3B, CYP26A1, HSPE1, TGIF2LY, PCSK2, CKB, SMO, NECTIN1, SELENOF, CCT6B, H2BW1, PIM2, PIAS1, NLE1, TIMP3, SERPINC1, PFKFB4,
ANO7, B3GAT2, SPATA12, DDHD1, MFGE8, PAPPA, HGFAC, SHMT1, PPM1B, MAP2K4, EIF3H, IRS2, H3C13, H3C14, H3C15, GATA2, ELSPBP1, GOLM1, ZAR1, AZU1, SUMO3, NME5, TEKT3, MC5R, DAZAP1,
PRP4K, IFNA1, BMP15, SUMO1, SPZ1, GRB2, TCP10L3, ARHGEF1, SERPINA6, HOOK1, BMP8B, GAL, SSTR2, TACR2, MARK2, DND1, TNC, TLR4, NR3C2, THRA, KDM3A, LIG3, LGR4, RPSA, FOXA2,
TXNRD1, UCHL3, CTTN, ECE1, TBPL1, NCOR1, ADAM15, KLF5, CFD, CASR, HNRNPDL, COMT, ETS1, ARSH, LIMK2, CST3, ACD, CDKN2D, B4GALT6, ETS2, PTCH2, MIR21, ACTA1, LZTS1, EPS8,
KLHL10, CSH2, DLK1, UCP3, NKX2-1, BRS3, APOLD1, KIFC1, PGM1, TERF1, FSCN1, PER1, HEXB, ZKSCAN7, SUN5, PRDX5, SPHK1, TEX12, DPPA3, CD99, RPS4Y2, ASAH1, SERPINB3, UBA1, ELK4,
SMC6, PAX2, ERBB4, RUNX2, E2F3, LYPD4, FABP4, PGC, VAV3, NUPR1, SDC1, LRP2, SDF4, ACTR3, ACP2, AXL, PSMC3IP, KCNMA1, CDKN1C, SOX5, LRWD1, ABCC1, STK31, H1-0, SLC6A7,
CYP2R1, TNFRSF11B, SKP1, NR1H4, FTHL17, SLC39A8, ROPN1, EIF4E, SPON2, MRE11, CKM, MYO6, THBS1, HMGN5, LGALS1, RFX2, ATF3, CMTM3, PMS2, APOA1, CCNB2, SRM, MEN1, PDHA1, HDAC3,
AIRE, PER2, MYLK, HPR, CAPZA3, PI3, STEAP4, NRTN, PTMS, ACP4, MC1R, PREP, FYN, MIR221, CSAD, CDYL, BMP2, RHOXF2, SREBF2, PARG, HOXA10, UAP1, MAP4K5, PMEL, PZP,
PTGER4, CCN1, SPATA18, MAPK14, ADAMTS19, CETN1, STX1A, SLC16A4, PTDSS1, AKR1A1, DRC4, MSR1, ATRN, FDX1, CASP2, MVD, SRD5A3, WWP1, SERPINA2, PARM1, GAGE12F, CXCR4, TBC1D3, TBC1D3F, DDX24,
MAPT, SPATA17, TCP10L, RPL10L, COLEC12, TRPV1, PARP2, E2F1, MAN2A2, PRC1, CYP2E1, TWIST1, CBX3, PHB2, LDHAL6A, BBOX1, CCN2, PKN1, GOLGA3, CDC20, CIRBP, SENP1, CDC25B, ERAS, PTPN13,
ANXA4, CYLC1, FKBP5, GC, USP49, MAP2, RAD52, TAGLN, SSTR5, LRRC52, TCEA2, USF1, G6PC1, JUND, ERCC1, ART5, FUT3, SLC18A3, STAT5A, JAK1, FHL2, ACBD3, NES, HYAL1, HMGCR,
FOLH1B, OXTR, IHH, KLKP1, SLC16A3, HNF1B, PPIA, PUM2, PKIA, RAD1, CCNE2, TRIM37, DES, MNS1, EHF, DNAI1, WNT2, ALDH1A1, HLA-G, MYB, ELAVL1, PART1, RACK1, MIR100, UBE3A,
PRKY, PPP2CA, NOX5, AQP1, STC1, MAPK9, PDGFD, CLDN1, PIM3, BMX, UBR2, PRDX1, ERV3-1, SHQ1, PHTF1, RNASE10, DPP4, CELSR3, LYZL6, HYAL4, SLC17A5, ZNRF4, OR1D2, TOP2B, TUBD1,
MGP, SMARCA2, DYNLT1, SCGB1D1, RHBDD1, COA8, ACSL3, WFDC8, RAD51AP1, PHC2, CSN2, PDGFRA, HNRNPC, CKS2, KATNAL1, C1QBP, TEKT5, CPT1A, TCP10L2, HDAC6, H1-5, XPA, TDRD5, GTSF1, XRCC6,
ENPP2, STARD5, CGB3, PSIP1, VWF, ANG, CGB8, SLC2A12, FGFR4, FGA, CHGB, CLDN4, TEDDM1, FLNA, HDAC2, PBK, FTMT, PLK2, APEX1, AKAP12, SYNPO2, CCDC110, CP, LHX1, PCNT,
USF2, GJB6, SULT2B1, SELENOW, KIF3A, HSP90B1, TJP2, CDSN, GATA6, ADAM29, CBS, MIR96, ADAM20, AKT2, ADIPOR2, MECP2, PRRC2A, BCHE, CORT, SLC25A19, RNF17, NUCLEOLIN, AMELY, FOXO3, BTC,
NDN, THBD, KLHL27, HOXA13, PTN, PKD1P6, RGPD5, RGPD6, ADAR, PSME4, ESRRB, PDLIM4, ANGPT1, TRERF1, SCGB2A1, KDM5C, KHDRBS3, PAX8, CANX, OAZ1, SLC30A1, ENO1, EDN3, SPG7, AREG,
DDX5, RACGAP1, VEGFC, P2RY2, DAB2, FOXP3, CTU2, PROS1, ATP6V0A2, TDRD9, CPB1, CTNND1, NLRP5, PIM1, PHLPP1, BTG3, ZNF185, LDHAL6B, LIMK1, RXRA, NAPA, NUDT11, FBXO43, GML, SLCO6A1,
PDIA3, ABO, GLO1, MMUT, HOXA4, FNDC3A, NDRG3, ATP12A, PPP2CB, SEPTIN3, DKK1, NUF2, PCSK1, PRM3, IZUMO3, PSMA8, NPM2, MCM2, LRPAP1, CAMK2N1, CTSC, POLI, LRRC26, PATE2, VCAN,
SERPINB8, LCMT2, IARS1, CCND3, KLK7, FSTL3, SSTR4, HOXC6, SCP2, AKAP1, IZUMO4, AKT3, ATG5, OGG1, TNFRSF10D, MMP11, CDK7, CD24, FXR2, TDRD12, SLC43A1, DHCR24

Gene list: male reproductive system
The internal and external reproductive organs in the male. (BRENDA Tissue and Enzyme Source Ontology, BTO_0000082)
